# Defensin beta 2

Organism: Homo sapiens
Source: Enrichr library Pfam Domains 2019
Set type: genes whose proteins contain a domain or belong to a family
Resource: https://pfam.xfam.org/

Genes (32):
DEFB105B, DEFB112, DEFB123, DEFB107B, DEFB107A, DEFB124, DEFB135, DEFB127, DEFB131B, DEFB128, DEFB121, DEFB118, DEFB114, DEFB108A, DEFB108B, DEFB125, DEFB126, DEFB113, DEFB110, DEFB106B, DEFB105A, DEFB132, DEFB108C, DEFB104B, DEFB119,
DEFB116, DEFB106A, DEFB133, DEFB134, DEFB129, DEFB131A, DEFB104A
